positive regulation of receptor recycling
Canis lupus familiaris, Gene Ontology annotations

Any process that activates or increases the frequency, rate or extent of receptor recycling.

Identifier: GO:0001921
Synonyms: up regulation of receptor recycling; up-regulation of receptor recycling; upregulation of receptor recycling
Parent terms: is a regulation of receptor recycling; is a positive regulation of macromolecule metabolic process; is a positive regulation of signaling
Regulates: positively regulates receptor recycling
Aspect: biological process
Evidence codes: IEA electronic annotation

Genes annotated directly: involved in, IEA (5):
POPDC1, PSEN1, SNCA, NSF, RAB29
